GO term: UDP-glucuronate metabolic process
Species: Bos taurus
Database: Gene Ontology annotations
Description: The chemical reactions and pathways involving UDP-glucuronate, a substance composed of glucuronic acid in glycosidic linkage with uridine diphosphate.
Identifier: GO:0046398
Synonyms: UDP-glucuronate metabolism
Parent terms: is a nucleotide-sugar metabolic process; is a carboxylic acid metabolic process
Child terms with annotated genes: UDP-glucuronate biosynthetic process (1)
Aspect: biological process
Evidence codes: IEA electronic annotation

Genes annotated directly (1):
- CSGALNACT1 (chondroitin sulfate N-acetylgalactosaminyltransferase 1): involved in, IEA

Further genes annotated to more specific terms (1):
- UGDH (UDP-glucose 6-dehydrogenase)
